Compound: TALIPEXOLE
Species: Homo sapiens
Database: Probes & Drugs

Targets (18):
- ADRA1B (adrenoceptor alpha 1B): biochemical pActivity 5.41
- ADRA2A (adrenoceptor alpha 2A): biochemical pActivity 6.01; cellular pActivity 7.08
- DRD2 (dopamine receptor D2): agonist; biochemical pActivity 4.54; cellular pActivity 6.21
- DRD5 (dopamine receptor D5): biochemical pActivity 5.46
- ADRA2C (adrenoceptor alpha 2C): biochemical pActivity 6.15
- HRH1 (histamine receptor H1): biochemical pActivity 4.55
- ADRA2B (adrenoceptor alpha 2B): biochemical pActivity 5.85
- OPRK1 (opioid receptor kappa 1): biochemical pActivity 4.77
- MAPT (microtubule associated protein tau): biochemical pActivity 4.7
- FFP: biochemical pActivity 4.24
- ADRA1A (adrenoceptor alpha 1A): cellular pActivity 5.6
- LMNA (lamin A/C): biochemical pActivity 4.45
- HTR2A (5-hydroxytryptamine receptor 2A): cellular pActivity 4.79
- DRD3 (dopamine receptor D3): biochemical pActivity 6.32; cellular pActivity 7.17
- HTR1A (5-hydroxytryptamine receptor 1A): biochemical pActivity 5.77
- DRD4 (dopamine receptor D4): biochemical pActivity 6.48
- HRH3 (histamine receptor H3): biochemical pActivity 5.48
- ADRA1D (adrenoceptor alpha 1D): biochemical pActivity 5.9
